contractile ring
Macaca mulatta, Gene Ontology annotations

A cytoskeletal structure composed of filamentous protein that forms beneath the membrane of many cells or organelles, in the plane of cell or organelle division. Ring contraction is associated with centripetal growth of the membrane that divides the cytoplasm of the two daughter cells or organelles.

Identifier: GO:0070938
Parent terms: is a cellular anatomical structure
Child terms with annotated genes: actomyosin contractile ring (4)
Aspect: cellular component
Evidence codes: IBA biological aspect of ancestor; IEA electronic annotation

Genes annotated directly (6):
- ALKBH4 (alkB homolog 4, lysine demethylase): is active in, IBA | located in, IEA
- BLOC1S6 (biogenesis of lysosomal organelles complex 1 subunit 6): is active in, IEA
- DAG1 (dystroglycan 1): located in, IEA
- KIF20B (kinesin family member 20B): located in, IEA
- PRC1 (protein regulator of cytokinesis 1): located in, IEA
- UTRN (utrophin): colocalizes with, IEA

Further genes annotated to more specific terms (4):
MAEA, RTKN, MYH9, ANLN
